# HNRNPK K562

Organism: Homo sapiens
Source: ENCODE eCLIP, as collected in the RBP Gene Set Collection v1.0
Content: genes whose RNA carries reproducible eCLIP peaks of the protein in the named cell line

Bound RNAs (1262):
ABCA2, ABCA7, ABCB8, ABCC4, ABCD1, ABHD14B, ABHD17A, ABL1, ABO, ACADVL, ACBD6, ACD, ACIN1, ACTMAP, ACTN4, ACTR3, ADAMTS14, ADAMTSL4, ADAT2, ADCK5, ADCY7, ADNP, AGAP1, AGAP3, AGO1,
AGO2, AGPAT1, AGPAT4, AGRN, AGTRAP, AIG1, AK2, AKT1S1, AKT2, ALAS2, ALDOA, ALKBH6, ALOX5, ALYREF, AMDHD2, AMH, AMMECR1, ANK1, ANKRD11, ANKRD17, ANKRD23, ANKRD39, ANKRD52, ANO10, ANO9,
ANP32A, AP2A1, AP2B1, AP2M1, AP3D1, AP5Z1, APBA2, ARAF, ARAP1, ARF3, ARFGAP1, ARFIP2, ARHGAP17, ARHGAP18, ARHGAP33, ARHGDIA, ARHGEF1, ARHGEF2, ARHGEF25, ARID1B, ARID3A, ARL15, ARPC4-TTLL3, ARPC5L, ARRDC1,
ARVCF, ASF1B, ASH1L, ATAD3A, ATF2, ATF5, ATG16L2, ATG4B, ATG9A, ATN1, ATP11A, ATP1B3, ATP2A3, ATP5IF1, ATP5MC1, ATP6V0A1, ATP6V1G2-DDX39B, ATXN2L, AURKB, B3GALT1-AS1, B4GALNT1, B4GALT2, B4GALT5, B4GALT7, BAG6,
BAIAP2L1, BAZ2A, BCAN-AS2, BCAT1, BCL2L1, BCOR, BCORL1, BCR, BET1L, BICRA, BLTP3A, BORCS8, BORCS8-MEF2B, BPTF, BRAF, BRD4, BRPF3-AS1, BSDC1, BTBD2, BUD23, C11orf24, C1orf52, C20orf96, C21orf58, C22orf39,
C6orf136, C6orf62, C6orf89, CAB39, CABIN1, CALM2, CALU, CAMTA2, CAPN2, CAPNS1, CAPZB, CBFA2T3, CCDC106, CCDC144NL-AS1, CCDC159, CCDC180, CCDC26, CCDC47, CCNI, CCNK, CCNY, CD37, CD46, CDC20, CDC25B,
CDC34, CDC37, CDC42BPA, CDC42BPB, CDC42EP1, CDC42SE1, CDC45, CDCA3, CDK16, CDK4, CDK5RAP2, CDK6, CELF1, CENPX, CEP104, CEP43, CEP72, CEP85, CFL1, CHCHD3, CHD3, CHD4, CHKB, CHKB-CPT1B, CHML,
CHMP1A, CHMP5, CHPF2, CHST11, CHTF18, CIZ1, CLASRP, CLCF1, CLCN7, CLDN15, CLEC18B, CLIC1, CLPP, CLPTM1, CLPTM1L, CMIP, CNOT3, COL18A1, COMT, COPA, COPG2, COQ4, CORO7-PAM16, COX4I1, CPAP,
CPNE7, CPSF4, CPSF6, CR1L, CREB3L1, CRELD1, CRKL, CROCCP2, CRTC2, CTBP1, CTDNEP1, CTDSP2, CTNNB1, CTSD, CTSZ, CUL7, CUX1, CXXC5, CYB5R3, CYB5R5, CYBRD1, CYRIB, D2HGDH, DAGLB, DAP,
DAPK1, DAZAP1, DBF4, DBF4B, DCAF6, DCAF8, DDX11, DDX39B, DEAF1, DECR1, DEF6, DENND4B, DGCR2, DGCR8, DGKZ, DGLUCY, DHCR7, DHRS3, DIAPH1, DIDO1, DIP2A, DLG4, DLGAP4, DMPK, DNAJC6,
DNM1, DNM2, DOCK6, DOT1L, DPP7, DRD4, DROSHA, DSCR10, DSCR4, DSTYK, DUS3L, DVL3, DYNC2I1, E4F1, ECH1, EDC4, EEF1D, EEIG1, EFHD2, EFTUD2, EGFL7, EGLN2, EGR1, EHBP1L1, EHD2,
EHMT1, EIF1AD, EIF2B5, EIF4E, EIF4G2, EIF4G3, ELAVL1, ELOVL5, ELOVL6, EMC10, EML3, ENDOG, ENO1, ENO2, ENOSF1, ENTPD4, ENTR1, EOLA2-DT, EPB41, EPHX2, EPIC1, EPM2AIP1, EPN1, EPOR, ERCC1,
ERF, ESRRB, ESYT2, ETF1, ETNK1, EXOC3, EXOC3L4, EZR, FAAP20, FADS2, FAF1, FAM117A, FAM13A, FAM178B, FAM193B, FAM222B, FAM229A, FANCA, FANCL, FAR1, FASN, FBRS, FBRSL1, FBXL18, FBXO11,
FBXO17, FDPS, FHIP2B, FHL3, FHOD1, FKBP8, FLCN, FLJ46284, FLNC, FLOT1, FLOT2, FLYWCH1, FMC1-LUC7L2, FMR1, FN3K, FOSL1, FOXK1, FOXK2, FOXP4, FRRS1, FSCN1, FURIN, FUT1, FZR1, GAB3,
GABBR1, GABRE, GABRG3, GAK, GALNT12, GANAB, GARS1, GAS6, GAS6-AS1, GATA1, GATA2, GATAD2B, GDPD5, GET4, GFPT1, GGA1, GGT7, GIGYF1, GLI4, GMPPA, GNA11, GNAI2, GNB1L, GNB2, GNGT1,
GOLGA2, GOLGA4, GON4L, GP6-AS1, GPATCH8, GPR107, GPR108, GPSM3, GRAP2, GRB10, GRIN2D, GRINA, GRK2, GRK6, GRWD1, GSE1, GSK3A, GSPT1, GSTM4, GTF2IP4, GTPBP2, GTPBP3, GTPBP4, GTPBP6, GUK1,
GYPC, GYS1, H2AC6, H2BC15, HAUS5, HBE1, HBG2, HCFC1, HCG18, HDAC10, HDAC7, HECTD3, HERPUD1, HGH1, HIPK2, HIRA, HIVEP1, HJURP, HLA-F-AS1, HM13, HMBOX1, HMG20B, HMGN2, HNRNPF, HNRNPM,
HOMEZ, HOXB3, HOXB7, HOXB9, HOXC6, HOXC9, HP1BP3, HSF4, HSP90B1, HSPG2, ICAM5, IDS, IFITM2, IFT122, IGF2BP1, IGF2BP2, IGFL2-AS1, IKBKB, IL4I1, ILF3, ILK, IMMP2L, IMPDH1, INF2, INPP5A,
INPPL1, INTS1, INTS11, INTS3, IQSEC1, IQSEC2, IRAK1, ISOC2, ISYNA1, ITGA5, ITPR3, JAK2, JPT1, JUP, KANSL1, KCNC3, KCNH2, KCNIP2, KCNJ15, KCNJ6, KCNN4, KCNQ1OT1, KCTD13, KDELR1, KDELR2,
KDM2A, KDM4B, KDM5B, KDM6B, KEL, KHDRBS1, KHSRP, KIAA0232, KIF18B, KIF22, KIFC3, KIZ, KLC1, KLC2, KLHDC4, KLHL17, KLHL22, KLK1, KMT2A, KMT2B, KMT2C, KMT2D, KMT5C, KPNA6, KPNB1,
KREMEN1, KRI1, LAMA5, LARP1, LARP4B, LDLR, LENG8, LIN7B, LINC00470, LINC00534, LINC00963, LINC01029, LINC01089, LINC01169, LINC01203, LINC01418, LINC01524, LINC01748, LINC02476, LINC03009, LIPE-AS1, LMAN2, LMBR1, LPCAT1, LRCH4,
LRIG2, LRP8, LRPPRC, LRRC8B, LRRFIP2, LRSAM1, LSS, LTBP3, LTBP4, LTBR, LUC7L2, LY6G5B, LYN, LYRM4, MACF1, MACROD1, MACROH2A1, MAD1L1, MAEA, MAGEB17-AS1, MAGEC1, MAML1, MAN1B1, MAN2B1, MAN2C1,
MAP2K2, MAP2K5, MAP2K7, MAP4, MAPK1, MAPK12, MAPK15, MAPK1IP1L, MAPK8IP3, MAPRE3, MARCHF3, MARCHF6, MARK2, MARK4, MATK, MATN1-AS1, MAU2, MAZ, MBD6, MBNL1, MBOAT7, MCM2, MCM3AP, MCTS2, MDC1,
MDK, MECP2, MED12, MED15, MED16, MED28, MEF2B, MEF2D, MEGF8, MEN1, METTL25B, METTL26, MFGE8, MGC4859, MHENCR, MICA, MICAL3, MICALL2, MICB, MICE, MIER2, MIGA2, MIIP, MINCR, MINDY3,
MINK1, MIR223HG, MIR3667HG, MIR4713HG, MIR497HG, MKI67, MLF2, MLLT1, MLLT10, MLLT11, MLLT6, MLXIP, MLXIPL, MMP17, MMP25-AS1, MNT, MOB1B, MOV10, MPZ, MROH1, MROH6, MRPL20, MRPL21, MRPL37, MRRF,
MSH5, MSH5-SAPCD1, MSI2, MSN, MTCL2, MTCO1P2, MTG1, MTHFD1L, MTHFR, MTR, MUC1, MUC20-OT1, MUC4, MVB12A, MVD, MXRA8, MYB, MYL4, MYL6, MYO18A, MYO1D, MYPOP, MYRF, MZF1, N4BP2L2,
NACA, NADK, NAPA, NARF, NBEAL2, NCAPD3, NCLN, NCOR2, NCSTN, NDE1, NDST2, NDUFA3, NDUFA7, NDUFS7, NEAT1, NECAB3, NECTIN2, NELFA, NELFB, NEU1, NF1, NFAT5, NFATC2, NFE2, NFE2L2,
NFIC, NHSL3, NKTR, NLGN2, NLRP1, NME4, NOC4L, NOL4L, NOL9, NOTCH1, NPAT, NPIPA1, NPIPB3, NPIPB5, NPRL3, NR2F6, NR6A1, NRBP2, NRSN2-AS1, NSDHL, NSMF, NTRK1, NUMB, NUP153, NUP214,
NUP54, NUP62, NUSAP1, OBSCN, OGFOD2, OGG1, OGT, OPLAH, OPN3, OR51B5, OR51K1P, ORAI2, OSBPL7, PA2G4, PABIR2, PABPC1L, PABPC4, PACS1, PAK4, PAM16, PARP4, PBX2, PCBP2, PCBP4, PCGF2,
PCGF3, PCGF3-AS1, PCIF1, PCMTD2, PCNT, PCSK9, PCYOX1L, PDAP1, PDCD6, PDCD6-AHRR, PDE4A, PDE8A, PDIA4, PDIA5, PDLIM7, PDXP, PEDS1, PEDS1-UBE2V1, PELP1, PER1, PEX19, PFKP, PFN1, PGGHG, PHC3,
PHF19, PHF21A, PHKB, PHKG2, PHTF2, PHYKPL, PI4KA, PI4KAP1, PI4KB, PIAS3, PICALM, PIDD1, PIEZO1, PIGG, PILRB, PINX1, PIP5K1C, PKD1, PKD1P3, PKLR, PKMYT1, PKN1, PKN2, PKP3, PKP4,
PLBD2, PLCB3, PLCL1, PLD1, PLD3, PLEC, PLEKHB2, PLEKHH3, PLXNA3, PLXNB2, PLXND1, PMM2, PNKP, POFUT2, POLA2, POLD1, POLE, POLR2A, POLR2E, POM121, PPDPF, PPIA, PPIB, PPIL2, PPM1F,
PPME1, PPOX, PPP1R12C, PPP1R14A, PPP1R18, PPP1R37, PPP1R3E, PPP1R9B, PPP2R2D, PPP2R5A, PPP2R5C, PPP3R1, PPP6R2, PPRC1, PPT2, PPT2-EGFL8, PRAME, PRDM2, PRDX5, PRKACA, PRKAR2B, PRKCB, PRKCSH, PRKD2, PRKRIP1,
PRMT2, PRMT2IP, PRMT7, PROSER1, PROSER2-AS1, PROSER3, PRPF31, PRPF40B, PRR13, PRR14L, PRRC2A, PRRC2B, PRRC2C, PRSS21, PSMD3, PSMD8, PSME2, PTBP1, PTBP2, PTGES2, PTGS1, PTK2, PTPN1, PTPN23, PTPRJ,
PTPRVP, PUF60, PVRIG2P, PXN, PYCR2, QPRT, R3HDM2, R3HDM4, RAB11B, RAB1B, RAB22A, RAB27A, RAB3GAP2, RAB3IL1, RAB4B-EGLN2, RAB8B, RABGEF1P1, RABL6, RAD23A, RAD54L, RAF1, RANBP3, RANGAP1, RAP1B, RAP1GAP,
RAP2C, RAPGEF2, RASA3, RASGRP4, RASSF1, RAVER1, RBCK1, RBM10, RBM14, RBM14-RBM4, RBM20, RBM28, RBM33, RCC2, RCCD1, RCOR3, RCSD1, RECQL4, RER1, RERE, REX1BD, RGL2, RHAG, RHBDD2, RHOBTB3,
RHOF, RHOQ, RHOT1, RINT1, RIPOR1, RIPOR3, RLF, RNASET2, RNF114, RNF121, RNF126, RNF145, RNF167, RNF187, RNF207, RNF213, RNF214, RNF215, RNF40, RNF44, RNPEP, RNPS1, RPL31, RPL37, RPRD1B,
RPRD2, RPS21, RPS6KB2, RPS6KC1, RPSA2, RREB1, RRM2, RRP1, RSF1, RSKR, RTEL1, RTEL1-TNFRSF6B, RTL10, RUNX1, RUSF1, RUVBL2, RXRA, RXRB, SACK1A, SAFB, SAMD4B, SAMD5, SAR1A, SATB2, SBF1,
SCAF1, SCAP, SCARB1, SCFD2, SCHLAP1, SCRIB, SDCBP2-AS1, SEC16A, SEC24A, SELENOO, SEMA7A, SEPTIN1, SEPTIN11, SEPTIN5, SEPTIN6, SEPTIN8, SERF2, SERPINB6, SESN2, SETD1B, SETD2, SETD5, SF1, SF3A2, SF3B4,
SFMBT2, SGTA, SH2B1, SH3BGRL3, SH3BP5-AS1, SH3GL1, SHC1, SHFL, SIN3B, SIRT2, SLC1A5, SLC22A5, SLC25A23, SLC25A25-AS1, SLC25A37, SLC26A6, SLC29A1, SLC29A2, SLC2A1, SLC2A1-DT, SLC35C1, SLC35H1, SLC38A10, SLC38A5, SLC3A2,
SLC43A1, SLC45A4, SLC4A2, SLC6A6, SLC6A8, SLC7A8, SLC9A1, SLFNL1-AS1, SLX9, SMAP2, SMARCA4, SMARCB1, SMARCC2, SMTN, SMURF1, SMYD3, SND1, SNHG17, SNHG29, SNORA71, SNRNP70, SNX9, SON, SORT1, SOX12,
SPEN, SPN, SPNS1, SPOPL, SPOPL-DT, SPPL2B, SPRED2, SRCAP, SREBF1, SREBF2, SRRM2, SRRT, SS18L1, SSBP3, SSBP4, ST3GAL2, ST3GAL3, ST6GAL1, ST8SIA6, STAG3L5P-PVRIG2P-PILRB, STARD3, STARD8, STAT6, STEAP1B, STK11,
STK40, STPG3-AS1, STRAP, STRN3, STRN4, STX3, STXBP2, SUGP2, SUGT1P4-STRA6LP-CCDC180, SUN1, SUPT5H, SUPT6H, SWI5, SYMPK, SYNGAP1, SYNJ2, SYVN1, SZT2, TACC3, TAF1, TAGLN2, TAL1, TAMM41, TANGO2, TBC1D14,
TBC1D24, TBC1D9B, TBL1X, TBP, TBX1, TCEA2, TCF25, TCF3, TCFL5, TCIRG1, TEKT4P2, TENT4A, TENT4B, TET3, TFR2, TGFB1, THOP1, TIAL1, TICAM1, TIMM44, TIMP1, TLE5, TLK1, TLN1, TM4SF19,
TM4SF19-DYNLT2B, TM9SF4, TMC6, TMEM14B, TMEM161B, TMEM164, TMEM175, TMEM198B, TMEM214, TMEM276-ZFTRAF1, TMEM50A, TMEM63B, TMEM8B, TMEM9, TMOD1, TNFRSF10B, TNFRSF13C, TNFSF9, TNK2, TNNT1, TNRC6A, TNXB, TOP1, TOP3B, TP53INP2,
TPCN2, TPD52L2, TPGS2, TPP1, TPST2, TPT1-AS1, TPTEP1, TRABD, TRAF4, TRAPPC12, TRAPPC6A, TRIM25, TRIP10, TRPC4AP, TRRAP, TSC2, TSC22D2, TSC22D4, TSPAN14, TSPAN32, TSSK3, TTC27, TTC34, TTL, TTLL3,
TUBGCP3, TUT4, TVP23C, TVP23C-CDRT4, TXLNA, TXN2, TXNRD2, U2AF2, UBA1, UBAC1, UBAP2, UBAP2L, UBE2D2, UBE2K, UBE2L3, UBE2V1, UBE2Z, UBE4B, UBR3, UCA1, UCKL1, UFD1, UGCG, ULK1, UNC13D,
USP15, USP21, USP24, VAMP1, VAMP2, VASP, VEGFA, VPS28, VPS37C, VPS9D1-AS1, WARS1, WARS2-AS1, WASF2, WDR13, WDR27, WDR6, WDTC1, WHRN, WIPF3, WIPI2, WIZ, WNK4, XAB2, XIST, XPO5,
XYLB, YBX1, YDJC, YIF1B, YJEFN3, YLPM1, YTHDF2, YWHAG, YY1AP1, ZBED6, ZBTB35, ZBTB7A, ZBTB7B, ZC3H11A, ZC3H7B, ZC3HAV1, ZCCHC14, ZCCHC7, ZDHHC18, ZDHHC7, ZEB2, ZFAND3, ZFP36L1, ZFPM1, ZFTRAF1,
ZFYVE28, ZKSCAN3, ZMIZ1, ZMIZ2, ZNF107, ZNF160, ZNF282, ZNF292, ZNF320, ZNF37BP, ZNF385A, ZNF432, ZNF444, ZNF445, ZNF467, ZNF512, ZNF518B, ZNF579, ZNF580, ZNF581, ZNF584-DT, ZNF598, ZNF609, ZNF652, ZNF655,
ZNF710, ZNF746, ZNF76, ZNF767P, ZNF8, ZNF8-ERVK3-1, ZNF841, ZNF888, ZNRD2, ZRANB2, ZYG11B, ZYX
